Gene list: Muscle - Skeletal Male 50-59
Species: Homo sapiens
Database: Enrichr library GTEx Tissues V8 2023
Set type: genes expressed above or below average in a tissue or tissue sample
Resource: https://gtexportal.org/home/

Up-regulated or higher (100):
- JSRP1 (junctional sarcoplasmic reticulum protein 1)
- LRRC20 (leucine rich repeat containing 20)
- MYOT (myotilin)
- ART1 (ADP-ribosyltransferase 1)
- PGM1 (phosphoglucomutase 1)
- USP13 (ubiquitin specific peptidase 13)
- MACROD1 (mono-ADP ribosylhydrolase 1)
- SMTNL2 (smoothelin like 2)
- SCN4A (sodium voltage-gated channel alpha subunit 4)
- RYR1 (ryanodine receptor 1)
- MYL1 (myosin light chain 1)
- MYBPC1 (myosin binding protein C1)
- CAV3 (caveolin 3)
- IDI2 (isopentenyl-diphosphate delta isomerase 2)
- ANKRD23 (ankyrin repeat domain 23)
- CKM (creatine kinase, M-type)
- CASQ1 (calsequestrin 1)
- KCNJ11 (potassium inwardly rectifying channel subfamily J member 11)
- C10orf71 (chromosome 10 open reading frame 71)
- CHRNB1 (cholinergic receptor nicotinic beta 1 subunit)
- PYGM (glycogen phosphorylase, muscle associated)
- TRIM72 (tripartite motif containing 72)
- CMYA5 (cardiomyopathy associated 5)
- CACNA1S (calcium voltage-gated channel subunit alpha1 S)
- TRDN (triadin)
- OBSCN (obscurin, cytoskeletal calmodulin and titin-interacting RhoGEF)
- ASB16 (ankyrin repeat and SOCS box containing 16)
- POPDC3 (popeye domain cAMP effector 3)
- EEF1A2 (eukaryotic translation elongation factor 1 alpha 2)
- YIPF7 (Yip1 domain family member 7)
- PROB1 (proline rich basic protein 1)
- TRIM54 (tripartite motif containing 54)
- TMEM38A (transmembrane protein 38A)
- TTN (titin)
- LRRC2 (leucine rich repeat containing 2)
- KLHL41 (kelch like family member 41)
- TPM3 (tropomyosin 3)
- ASB10 (ankyrin repeat and SOCS box containing 10)
- NEB (nebulin)
- TCEA3 (transcription elongation factor A3)
- SYPL2 (synaptophysin like 2)
- RPL3L (ribosomal protein L3 like)
- CHRNA10 (cholinergic receptor nicotinic alpha 10 subunit)
- MYOZ1 (myozenin 1)
- ASB12 (ankyrin repeat and SOCS box containing 12)
- ANKRD39 (ankyrin repeat domain 39)
- CACNB1 (calcium voltage-gated channel auxiliary subunit beta 1)
- CLCN1 (chloride voltage-gated channel 1)
- CACNG6 (calcium voltage-gated channel auxiliary subunit gamma 6)
- MYPN (myopalladin)
- ALDOA (aldolase, fructose-bisphosphate A)
- CHRND (cholinergic receptor nicotinic delta subunit)
- NFE2L1 (NFE2 like bZIP transcription factor 1)
- MAPK12 (mitogen-activated protein kinase 12)
- DUSP13B (dual specificity phosphatase 13B)
- RAPSN (receptor associated protein of the synapse)
- RAD23A (RAD23 nucleotide excision repair protein A)
- TNNI1 (troponin I1, slow skeletal type)
- CACNG1 (calcium voltage-gated channel auxiliary subunit gamma 1)
- PPP1R27 (protein phosphatase 1 regulatory subunit 27)
- CUTC (cutC copper transporter)
- BIN1 (bridging integrator 1)
- FHL3 (four and a half LIM domains 3)
- RTN2 (reticulon 2)
- ASB2 (ankyrin repeat and SOCS box containing 2)
- NT5C1A (5'-nucleotidase, cytosolic IA)
- CAPN3 (calpain 3)
- FXR1 (FMR1 autosomal homolog 1)
- TNNT1 (troponin T1, slow skeletal type)
- FEM1A (fem-1 homolog A)
- MYBPC2 (myosin binding protein C2)
- STAC3 (SH3 and cysteine rich domain 3)
- LBX1 (ladybird homeobox 1)
- PDE4DIP (phosphodiesterase 4D interacting protein)
- PHKG1 (phosphorylase kinase catalytic subunit gamma 1)
- JPH1 (junctophilin 1)
- ENO3 (enolase 3)
- RNF123 (ring finger protein 123)
- ATP2A1 (ATPase sarcoplasmic/endoplasmic reticulum Ca2+ transporting 1)
- TNNC2 (troponin C2, fast skeletal type)
- KCNA7 (potassium voltage-gated channel subfamily A member 7)
- CAP2 (cyclase associated actin cytoskeleton regulatory protein 2)
- ASB5 (ankyrin repeat and SOCS box containing 5)
- AMPD1 (adenosine monophosphate deaminase 1)
- DCAF6 (DDB1 and CUL4 associated factor 6)
- ABRA (actin binding Rho activating protein)
- ACTA1 (actin alpha 1, skeletal muscle)
- PRKCQ (protein kinase C theta)
- YBX3 (Y-box binding protein 3)
- ATP1B4 (ATPase Na+/K+ transporting family member beta 4)
- TMOD4 (tropomodulin 4)
- PFKM (phosphofructokinase, muscle)
- MYO18A (myosin XVIIIA)
- COQ8A (coenzyme Q8A)
- LMOD3 (leiomodin 3)
- APOBEC2 (apolipoprotein B mRNA editing enzyme catalytic subunit 2)
- NRAP (nebulin related anchoring protein)
- RPUSD4 (RNA pseudouridine synthase D4)
- CAND2 (cullin associated and neddylation dissociated 2 (putative))
- VGLL2 (vestigial like family member 2)
